Organism: Homo sapiens
Source: ChEA3 tissue library, upper GI
Content: genes co-expressed with the factor in samples of this tissue

Co-expressed genes (300):
RBMS3, ELOB, PGM2L1, H3-3A, CCDC88A, PSIP1, NCAM2, SCN2A, CCDC82, UCHL1, GABARAP, MAGED4B, CALM2, SYT1, EDIL3, NACA4P, FAM9A, ANK2, CLVS2, HDAC2, CCDC14, BEX1, NREP, SCG3, MAP6,
DCX, PAFAH1B3, LSM7, FOXP2, MLLT11, COX6C, EPM2AIP1, AC017081.2, ATCAY, CLASP2, TCEAL2, GPX7, HCAR1, HIC1, MTMR6, OGG1, NDFIP1, SNRPG, GABRB3, TMEM35A, RTN1, FOXB1, SCG2, SGIP1, PCDHA13,
NDUFB6, CEP170, STMN1, SYT11, ELAVL4, NLGN4X, ELAVL3, NSUN5P2, SSBP3, MPHOSPH9, ARMCX1, PHPT1, SCN8A, MGAT4C, MAP2, SNAP25, GAP43, PIANP, OR52A1, MAPT, VIP, LASP1NB, PBX3, CLVS1, FBN2,
RP11-570L14.1, FAM180B, SLAIN1, RAB3B, FBXL2, FYN, SCG5, TRIM67, SLC5A7, PHOX2B, COXFA4, ARHGAP19-SLIT1, ZNF814, FBXO17, DACT1, ZNF704, NKIRAS2, ATP6V1G2, BEX5, NCAM1, SEPTIN7, PNMA2, LGALS1, TBX3, TMEM145,
NNAT, CHGB, KRT18P61, HAND2, NAV3, GPR22, FBLN1, PCMTD1P7, ETV1, RP11-512G4.1, LIX1L, GNAO1, DDX43P2, FGF13, SNAP91, CD200, UQCRFS1P2, CAMK4, RPL12P38, COMMD6, THY1, SARDH, MORF4L1, CHL1, GNG3,
MAP1B, RET, RP11-762H8.2, DNAJC6, VAT1L, PPIA, ATP5F1E, PPIAL4D, MYH10, C1QTNF4, SAXO5, RP11-131J4.12, MTRNR2L12, RP3-406A7.3, RP11-498M14.1, FBLL1, RPSAP66, RP11-193E15.4, RP11-296E7.1, SLCO1A2, SRP14, RP11-730B22.1, TBCB, UGGT2, SCAI,
BEX4, DACH1, PTBP2, MGST3, LAMTOR3, RNF7, GPRASP2, NRXN1, RP11-722G7.1, PSG11, ADRA2C, ANKDD1A, DPYSL3, GPRASP1, RHEB, GPC6, PTCHD3P2, STXBP1, RUFY3, ABCB5, CACYBP, PFDN4, NEFL, HOXD3, IFT25,
SKP1, VAMP2, HAPLN1, PHOX2A, RPL21P131, SP9, UQCRB, TNIK, ELOCP3, SRRM4, DNM3, KIF26B, CHRNA3, AC090960.1, LENG9, RP11-56H16.1, ING4, CCNH, APC, RP11-290L7.5, KLHL13, TAGLN3, FBN1, FOXF1, DCTN3,
PRPH, ATP8A2, IL17D, FRAT1, ZNF428, SSBP2, HMGN2, LRRN3, RP11-347H15.5, TOMM7, CREB5, RPS7P5, RP11-254B13.4, DPYSL5, RP11-331G2.6, EIF1B, SEMA3A, HINT1, CCDC74BP1, C16orf82, VSTM4, THBS2, PHACTR3, CDH11, AC019109.1,
ZNF418, RUNDC3B, NSG1, ST8SIA2, AC008565.1, SAP18, COPG2, TRIQK, AC027612.6, SYT4, HOXA3, SFT2D3, ZC2HC1A, SMAP1, SEC61A2, COX7A2, KCNJ5, SUMO2, VCAN, OGN, SORCS1, TMSB10, RPL9P8, ZNF883, ANKS1B,
STMN4, MARCKS, MFSD8, PSPN, RIPPLY2, TMSB15A, HMGB1, XKR4, GRIA1, METTL27, MYL12AP1, PKIA, CEACAM8, PREPL, RP11-343B5.1, RP11-730A19.5, BNIP3P28, DRAP1, RP11-12A20.7, KIF5C, UBB, ZFR2, FAM177A1, GET1, PTPN5,
JPT1, ASGR1, NCOA7, CSMD1, MAD2L1, MAGED1, NECTIN4-AS1, ARHGDIG, SYT5, BEX3, CLDND2, NOAZFP, ACTG1P9, GALR1, MYL6, CCDC28B, NAA10, MXD3, RP11-254A17.1, CXADRP3, RBFOX2, AP000436.4, MEAF6, LIG4, TCEAL3

Transcription factor: CSRNP3 (cysteine and serine rich nuclear protein 3)
